Organism: Candida parapsilosis CDC317
Source: Gene Ontology annotations
Aspect: molecular function
Evidence codes: IEA electronic annotation

Genes annotated directly (1):
- CRM1 (exportin): enables, IEA

GO term: nuclear export signal receptor activity
Combining with a nuclear export signal (NES) on a cargo to be transported, to mediate transport of a the cargo through the nuclear pore, from the nuclear lumen to the cytoplasm. The cargo can be either a RNA or a protein.
Identifier: GO:0005049
Synonyms: NES receptor
Parent terms: is a nucleocytoplasmic carrier activity
